muscle cell of abdominal 2 lateral transverse muscle 4
Drosophila melanogaster, FlyBase phenotype annotations (phenotypic class, or the anatomical structure affected)

Any muscle cell (FBbt:00005074) that is part of some abdominal 2 lateral transverse muscle 4 (FBbt:00058540).

Identifier: FBbt:00000724
Synonyms: A2 LT4 cell
Parent terms: is a muscle cell of A1-7 lateral transverse muscle 4; is a abdominal 2 lateral transverse muscle cell; part of abdominal 2 lateral transverse muscle 4

Genes whose perturbation gives this phenotype (2):
- Dr (Drop): Dr<Δ68> PMID:9486795
- numb (numb): numb<1> PMID:9428422
